Phenotype: wavy tail
Species: Rattus norvegicus
Database: Rat Genome Database, Mammalian Phenotype annotations
Description: undulations or a sinusoidal shape of the tail
Identifier: MP:0013179
Synonyms: s-shaped tail; undulated tail
Parent terms: is a abnormal tail morphology

Genes whose perturbation gives this phenotype (1):
- Mkx (mohawk homeobox): PMID:27370800
